# Pup Cannibalization MP:0001385

Organism: Mus musculus
Source: Enrichr library MGI Mammalian Phenotype Level 4 2024
Set type: genes associated with a phenotype
Resource: http://www.informatics.jax.org/

Genes (16):
Ccnd1, Chst8, Col5a2, Esr1, Gabrd, Glb1, Grin1, Hyal2, Inhbb, Magel2, Mocos, Per2, Sftpb, Slc7a7, Tfap2a, Tph2
